Phenotype: delayed allantois development
Species: Mus musculus
Database: Mouse Genome Informatics, Mammalian Phenotype annotations of single-gene genotypes
Description: late onset of development of the fetal membrane which contributes to the formation of the umbilical cord and placental blood vessels
Identifier: MP:0004558
Synonyms: retarded allantois formation
Parent terms: is a abnormal extraembryonic tissue physiology

Genes whose perturbation gives this phenotype (5):
- Bmp2 (bone morphogenetic protein 2): Bmp2<tm1Brd>/Bmp2<tm1Brd> PMID:8898212
- Bmp8b (bone morphogenetic protein 8b): Bmp8b<tm1Blh>/Bmp8b<tm1Blh> PMID:10894154
- Smad1 (SMAD family member 1): Smad1<tm1Tako>/Smad1<tm1Tako> PMID:12351174
- Tbx4 (T-box 4): Tbx4<tm1Pa>/Tbx4<tm1Pa> PMID:12736212; Tbx4<tm1.1Pa>/Tbx4<tm1.1Pa> PMID:12736212; Tbx4<tm1.1Pa>/Tbx4<+> PMID:12736212; 1 more
- Trim28 (tripartite motif-containing 28): Trim28<chatwo>/Trim28<chatwo> PMID:22110054
